GO term: molybdate ion transport
Species: Rattus norvegicus
Database: Gene Ontology annotations
Description: The directed movement of molybdate (MoO4 2-) ions into, out of or within a cell, or between cells, by means of some agent such as a transporter or pore. Molybdate is the bivalent anion derived from molybdic acid.
Identifier: GO:0015689
Parent terms: is a inorganic anion transport
Aspect: biological process
Evidence codes: IEA electronic annotation; ISO sequence orthology

Genes annotated directly (1):
- Slc61a1 (solute carrier family 61 member 1): involved in, IEA; ISO
